TG(22:0/18:4(6Z,9Z,12Z,15Z)/18:3(9Z,12Z,15Z))
Homo sapiens, Harmonizome dataset HMDB Metabolites of Enzymes

Link: http://www.hmdb.ca/metabolites/HMDB46874
Set type: metabolite
Association: protein-metabolite associations by manual literature curation
Measurement: association by literature curation

Genes (34):
- APOA1 (apolipoprotein A1)
- APOA4 (apolipoprotein A4)
- APOA5 (apolipoprotein A5)
- APOB (apolipoprotein B)
- APOC3 (apolipoprotein C3)
- APOE (apolipoprotein E)
- CD36 (CD36 molecule (CD36 blood group))
- CEL (carboxyl ester lipase)
- CES1 (carboxylesterase 1)
- CETP (cholesteryl ester transfer protein)
- CPT1A (carnitine palmitoyltransferase 1A)
- CPT1B (carnitine palmitoyltransferase 1B)
- CPT2 (carnitine palmitoyltransferase 2)
- DGAT1 (diacylglycerol O-acyltransferase 1)
- DGAT2 (diacylglycerol O-acyltransferase 2)
- LIPA (lipase A, lysosomal acid type)
- LIPC (lipase C, hepatic type)
- LIPE (lipase E, hormone sensitive type)
- LIPF (lipase F, gastric type)
- LIPG (lipase G, endothelial type)
- LPL (lipoprotein lipase)
- MGLL (monoglyceride lipase)
- MOGAT1 (monoacylglycerol O-acyltransferase 1)
- MOGAT2 (monoacylglycerol O-acyltransferase 2)
- MOGAT3 (monoacylglycerol O-acyltransferase 3)
- MTTP (microsomal triglyceride transfer protein)
- P4HB (prolyl 4-hydroxylase subunit beta)
- PLB1 (phospholipase B1)
- PNLIP (pancreatic lipase)
- PNLIPRP1 (pancreatic lipase related protein 1)
- PNLIPRP2 (pancreatic lipase related protein 2 (gene/pseudogene))
- PNPLA3 (patatin like domain 3, 1-acylglycerol-3-phosphate O-acyltransferase)
- PNPLA4 (patatin like domain 4, phospholipase and triacylglycerol lipase)
- SLC27A1 (solute carrier family 27 member 1)
